# cardiolipin biosynthetic process

Organism: Saccharomyces cerevisiae S288C
Source: Gene Ontology annotations
Aspect: biological process
Evidence codes: IBA biological aspect of ancestor; IEA electronic annotation; IGI genetic interaction; IMP mutant phenotype

The chemical reactions and pathways resulting in the formation of cardiolipin, 1,3-bis(3-phosphatidyl)glycerol.

Genes annotated directly (4):
- CRD1 (cardiolipin synthase): involved in, IBA
- GEP4 (phosphatidylglycerophosphatase): involved in, IMP PMID:20485265; IBA
- PGS1 (CDP-diacylglycerol--glycerol-3-phosphate 3-phosphatidyltransferase): involved in, IMP PMID:9545322; IEA; IBA
- TAM41 (putative phosphatidate cytidylyltransferase): involved in, IMP PMID:19114592; IGI with PGS1 PMID:20485265; IGI with GEP4 PMID:20485265; IEA; 1 more

Identifier: GO:0032049
Parent terms: is a phosphatidylglycerol biosynthetic process; is a cardiolipin metabolic process
